Organism: Drosophila melanogaster
Source: Alliance of Genome Resources curated wild-type expression

Genes expressed here (3):
- amn (amnesiac): (adult stage, in situ reporter) PMID:21303851
- hth (homothorax): (adult stage, in situ reporter) PMID:21303851
- DIP-beta (Dpr-interacting protein beta): (adult stage, in situ reporter) PMID:30467080

Structure: lamina wide-field 2 neuron
A lamina wide-field neuron that has a main projection into the lamina making wide-field arborizations in the distal lamina, innervating 28 cartridges. These neurons also arborize in the medulla (Hasegawa et al., 2011). In the M1 layer, the branches are large and overlapping, encompassing around 120 cartridges. In medulla layers M8 to M10 the branches are smaller, encompassing around 17 cartridges and show less overlap. Putative cholinergic presynaptic sites are observed in the lamina.
Identifier: FBbt:00110065
Synonyms: Lawf2; Lawfl2
Parent terms: is a secondary neuron; is a lamina wide-field neuron
